Organism: Homo sapiens
Source: miEAA, NPInter mature

microRNAs (46):
- hsa-miR-106a-3p
- hsa-miR-122-3p
- hsa-miR-126-3p
- hsa-miR-1265
- hsa-miR-141-3p
- hsa-miR-17-3p
- hsa-miR-188-3p
- hsa-miR-194-5p
- hsa-miR-200a-3p
- hsa-miR-205-3p
- hsa-miR-205-5p
- hsa-miR-20a-3p
- hsa-miR-20b-3p
- hsa-miR-25-3p
- hsa-miR-302a-3p
- hsa-miR-302b-3p
- hsa-miR-302c-3p
- hsa-miR-302d-3p
- hsa-miR-302e
- hsa-miR-30d-3p
- hsa-miR-32-3p
- hsa-miR-320b
- hsa-miR-363-3p
- hsa-miR-367-3p
- hsa-miR-373-3p
- hsa-miR-382-3p
- hsa-miR-455-3p
- hsa-miR-466
- hsa-miR-493-3p
- hsa-miR-495-3p
- hsa-miR-520c-3p
- hsa-miR-520e-3p
- hsa-miR-520f-3p
- hsa-miR-526b-3p
- hsa-miR-562
- hsa-miR-5688
- hsa-miR-570-3p
- hsa-miR-584-5p
- hsa-miR-590-3p
- hsa-miR-7-1-3p
- hsa-miR-7-2-3p
- hsa-miR-802
- hsa-miR-92a-1-5p
- hsa-miR-92b-3p
- hsa-miR-93-3p
- hsa-miR-944

microRNA set: XPR1
